GO term: regulation of synaptic vesicle priming
Species: Mus musculus
Database: Gene Ontology annotations
Description: Any process that modulates the frequency, rate or extent of synaptic vesicle priming. Synaptic vesicle priming is the formation of SNARE-containing complexes, bringing synaptic vesicle membrane and plasma membranes into close proximity and thereby facilitating membrane fusion.
Identifier: GO:0010807
Parent terms: is a regulation of protein-containing complex assembly
Regulates: regulates synaptic vesicle priming
Child terms with annotated genes: positive regulation of synaptic vesicle priming (3)
Aspect: biological process
Evidence codes: IBA biological aspect of ancestor; IDA direct assay; IEA electronic annotation; IEP expression pattern; IGI genetic interaction; IMP mutant phenotype; ISO sequence orthology; TAS traceable author statement

Genes annotated directly (13):
- Brsk1 (BR serine/threonine kinase 1): involved in, ISO; IEA
- Napa (N-ethylmaleimide sensitive fusion protein attachment protein alpha): acts upstream of or within, IGI with Napb (regulates synaptic vesicle priming) PMID:21040848 | involved in, IDA (occurs in glutamatergic synapse; occurs in hippocampal formation) PMID:21040848; IDA (occurs in brain) PMID:21040848; IEP (occurs in glutamatergic synapse; occurs in hippocampal formation) PMID:21040848; IEP (occurs in brain) PMID:21040848; 4 more
- Napb (N-ethylmaleimide sensitive fusion protein attachment protein beta): acts upstream of or within, IGI with Napa (regulates synaptic vesicle priming) PMID:21040848 | involved in, IDA (occurs in glutamatergic synapse; occurs in hippocampal formation) PMID:21040848; IDA (occurs in brain) PMID:21040848; IEP (occurs in glutamatergic synapse; occurs in hippocampal formation) PMID:21040848; IEP (occurs in brain) PMID:21040848; 4 more
- Osbpl2 (oxysterol binding protein-like 2): involved in, IEA; ISO
- Rab3a (RAB3A, member RAS oncogene family): involved in, ISO
- Rab3gap1 (RAB3 GTPase activating protein subunit 1): involved in, TAS PMID:16782817
- Stx1a (syntaxin 1A (brain)): involved in, IGI with Stx1a, Stx1b (occurs in hippocampal neuron) PMID:24133272
- Stx1b (syntaxin 1B): involved in, IGI with Stx1a (occurs in hippocampal neuron) PMID:24133272
- Stxbp1 (syntaxin binding protein 1): involved in, ISO
- Stxbp5 (syntaxin binding protein 5 (tomosyn)): involved in, IDA (occurs in hippocampal mossy fiber to CA3 synapse) PMID:18936251; IDA (occurs in superior cervical ganglion) PMID:18936251; IDA (occurs in hippocampal formation) PMID:18936251; IEP (occurs in hippocampal mossy fiber to CA3 synapse) PMID:18936251; 5 more
- Syngr3 (synaptogyrin 3): involved in, IDA (occurs in hippocampal formation) PMID:31090538; IMP (occurs in hippocampal formation) PMID:31090538
- Syp (synaptophysin): involved in, IDA (occurs in hippocampal formation) PMID:31090538; IMP (occurs in hippocampal formation) PMID:31090538
- Unc13a (unc-13 homolog A): involved in, TAS PMID:16782817; ISO

Further genes annotated to more specific terms (2):
- Rims1 (regulating synaptic membrane exocytosis 1)
- Unc13b (unc-13 homolog B)
